# nuf2

Organism: Homo sapiens
Source: Harmonizome dataset GeneRIF Biological Term Annotations
Set type: biological term
Association: gene-biological term associations from literature-supported statements describing functions of genes
Measurement: association by literature curation

NUF2, NDC80 kinetochore complex component. This gene encodes a protein that is highly similar to yeast Nuf2, a component of a conserved protein complex associated with the centromere. Yeast Nuf2 disappears from the centromere during meiotic prophase when centromeres lose their connection to the spindle pole body, and plays a regulatory role in chromosome segregation. The encoded protein is found to be associated with centromeres of mitotic HeLa cells, which suggests that this protein is a functional homolog of yeast Nuf2. Alternatively spliced transcript variants that encode the same protein have been described. [provided by RefSeq, Jul 2008] (NCBI Entrez Gene Database, 83540)

Genes (5):
- NDC80 (NDC80 kinetochore complex component)
- NUF2 (NUF2 component of NDC80 kinetochore complex)
- PTN (pleiotrophin)
- SPC24 (SPC24 component of NDC80 kinetochore complex)
- SPC25 (SPC25 component of NDC80 kinetochore complex)
